Xen-like cells, Embros
Mus musculus, singleCellBase

Papers: Single-Cell RNA-Seq Reveals Dynamic Early Embryonic-like Programs during Chemical Reprogramming
Tissue: Embros

Markers, PMID 29937202 (4):
- Gata6 (GATA binding protein 6)
- Gata4 (GATA binding protein 4)
- Sox17 (SRY (sex determining region Y)-box 17)
- Sall4 (spalt like transcription factor 4)
